Organism: Homo sapiens
Source: ChEA3 tissue library, ovary
Content: genes co-expressed with the factor in samples of this tissue

Co-expressed genes (300):
BCO2, CTB-167G5.6, OR51G2, AC074141.1, ENO1P2, KIF4B, FDPSP1, CENPIP1, PALM2AKAP2, KRT18P57, MNS1, FSAF1, CALHM5, RP11-354K4.1, PIP5K1B, TNPO1P3, RP11-277I20.3, FRMPD1, ZNF835, LILRB5, AC112198.1, RAC1P6, RBM22P1, RP11-635O16.1, FAM47E,
CTD-2057J6.2, OR10AB1P, AC005255.6, COL6A4P2, DUX4L51, ACE3P, CDC73, CNOT7P2, ENO1P3, DSTNP4, SPATA7, CCDC170, ALOX12P1, IGBP1P3, RP11-206P5.1, RP11-261C10.8, NAT8B, RP5-828K20.1, AC009274.6, TBX6, QRSL1P3, RPL23AP93, RP11-700P18.1, CT45A2, PTPN6,
DEFA10P, AC009060.2, VPS33A, NOC2LP2, UTY, IGBP1P5, MSNP1, FOXR2, SUGT1P2, TARS3, ZNF544, OR7E101P, CFL1P2, CGN, RP11-96L14.7, EIF4A1P8, PCNX2, TAS2R43, HNRNPA1P68, AC024560.3, CWH43, TERB1, KDSR, ITK, PPP1R14BP2,
RHOT1P1, RPL23AP34, DUSP28, ZNF549, SLC6A3, PHKB, BRWD1, MACO1, MRPL48P1, TRIM7, SPARCL1, PRAMEF2, GAPDHP75, DYNAP, ABR, MRLN, AF111168.1, KCNJ5, TMPRSS11BNL, CTSW, DAQB-331I12.15, FES, ZSCAN12, RP11-357K9.2, ZNF676,
TMEM78, GS1-124K5.10, GJD4, PRPF39, OSTCP1, VN1R1, RP11-667M19.9, C4orf36, NDUFA5P11, RP11-38O23.4, RP4-775C13.1, CLIC4P1, KYAT3, NPAP1P2, RP11-562A8.1, RP11-578O24.2, RPL23AP32, MTCO1P25, CSNK1A1, RP11-497H16.5, CFLAR, PCBD2, GJD2, AC013410.1, SERF1A,
TTC23, DR1, ZNF154, HMGB1P27, RP11-44M6.3, PEX5L, ZBTB20, PLEKHD1, TCTN1, FSCB, NYX, CUZD1, GMPS, NCR3, NUBPL, RP11-793H13.10, LINC03042, CA14, ZNF141, CT45A11P, RP11-568K15.1, FAM90A27P, PCDHB1, POFUT3, PRR23C,
C3, NIM1K, KIR2DL1, HMGB3P8, TMEM253, SLC4A1, RP11-530N7.2, RP11-611L7.2, PLXDC2, RS1, ZNF385C, PRR19, AL365202.1, AGBL2, OR2AT4, ERCC4, ZNF711, FHIT, ASH1L, SPATA3, SYN3, THAP6, SEC14L6, MYO15A, MAN1C1,
RP11-227D13.2, RP1-232L22__B.1, FRG1KP, RP11-20L24.1, LYPD5, RALGPS1, TGIF2, CCDC116, CCDC152, RP3-468K18.7, FNBP4, ZP4, DPY19L2P2, SAYSD1, MTMR12, CTC-539A10.7, MFAP1, REPS2, DYNC2LI1, BPIFA3, SNRPD1, SLFN5, RASGEF1B, IL17RD, PPM1M,
TCF12, IDO2, RP11-1264N5.1, CSNK1G3, FBXW10, ABCB10P1, AC011242.5, SCN2B, ZNF70, LARP7, BAIAP2L1, GOLPH3L, RP11-458D21.5, TMEM182, RCC2P7, PSAPL1, ZNF669, ALG9, TNPO1P2, BCAP31P1, KLF8, GABRA2, RFT1, ECM2, CACNG8,
PTGES3L, PCDHGA10, ALG14, GRAMD4P7, CFAP69, ANKDD1A, RP11-234A1.1, ACSBG1, CXCL14, HTN3, RP11-844P9.2, CLEC7A, TPTEP1, HEMK1, TSPO2, APOBEC3C, KDM3A, RNF138P1, EVC2, TAS2R3, EGFLAM, MYOCD, LGI4, SLITRK5, USP34,
TEX9, ACKR1, VMAC, LETM2, NODAL, ZNF136, PLD1, INO80D, CATSPERG, KLHL2, KRT8P12, ADAMTSL3, DNAJC5B, COLQ, ZNF320, CXCL12, PDILT, PSPN, PACRGL, GPR137C, GAL3ST2, CHMP3, TAS2R30, AFF1, MLIP,
AC108925.1, TMCO5B, TRIM24, SUDS3P1, WDR19, SLC25A45, DLL4, LILRB4, NICN1, CEP350, FAR2P2, TMEM169, CLEC2D, RC3H1, SLC47A2, FDPSP5, ZNF773, H3P16, MIXL1, DHRS1, MTCO1P55, APOBEC3D, LMX1A, FTO, GLIPR1L2

Transcription factor: ZNF532 (zinc finger protein 532)
